# Tongue-keratinocyte

Organism: Homo sapiens
Source: Enrichr library Tabula Sapiens
Set type: marker genes of a cell type
Resource: https://tabula-sapiens-portal.ds.czbiohub.org/

Genes (100):
ACTG1, ANXA1, ANXA2, CALML3, CD24, CLDN4, CNFN, CRCT1, CRNN, CRYAB, CSTA, CSTB, DYNLL1, EEF1A1, EMP1, FABP5, GAPDH, GBP6, GSTP1, HOPX, HSPB1, IER3, IL1RN, ITM2B, IVL,
KRT1, KRT13, KRT16, KRT4, KRT6A, KRT6B, KRTDAP, LY6D, LYPD3, MT-ATP6, MT-CO1, MT-CO2, MT-CO3, MT-CYB, MT-ND3, MT-ND4, PERP, PITX1, PPDPF, PRDX1, RHCG, RPL11, RPL12, RPL13A, RPL18,
RPL18A, RPL19, RPL28, RPL29, RPL3, RPL30, RPL32, RPL35, RPL36, RPL37, RPL37A, RPL39, RPL41, RPL7A, RPL8, RPLP0, RPLP1, RPLP2, RPS13, RPS14, RPS15, RPS18, RPS19, RPS2, RPS24,
RPS27, RPS27A, RPS28, RPS3, RPS4X, RPS5, RPS6, RPS8, RPS9, S100A10, S100A11, S100A14, S100A2, S100A8, S100A9, SBSN, SLPI, SLURP1, SPINK5, SPRR1B, SPRR2A, SPRR3, TACSTD2, TPT1, TSPO
